GO term: glutathione transport
Species: Macaca mulatta
Database: Gene Ontology annotations
Description: The directed movement of glutathione, the tripeptide glutamylcysteinylglycine, into, out of or within a cell, or between cells, by means of some agent such as a transporter or pore.
Identifier: GO:0034635
Parent terms: is a tripeptide transport; is a modified amino acid transport; is a sulfur compound transport
Child terms with annotated genes: glutathione transmembrane transport (4)
Aspect: biological process
Evidence codes: IEA electronic annotation

Genes annotated directly (2):
- MGST1 (microsomal glutathione S-transferase 1): involved in, IEA
- NHERF1 (NHERF family PDZ scaffold protein 1): involved in, IEA

Further genes annotated to more specific terms (4):
ABCC1 ABCC5 SLC13A3 SLC25A39
